# cochlear disease

Organism: Rattus norvegicus
Source: Alliance of Genome Resources disease annotations
Evidence codes: IEA electronic annotation; IEP expression pattern

Pathological processes of the snail-like structure (COCHLEA) of the inner ear (LABYRINTH) which can involve its nervous tissue, blood vessels, or fluid (ENDOLYMPH).

Associated genes (5):
- Slc26a4 (solute carrier family 26 member 4): implicated via orthology, IEA based on SLC26A4 (Hsa)
- Tnf (tumor necrosis factor): marker, IEP PMID:29304389
- Il1b (interleukin 1 beta): marker, IEP PMID:29304389
- Slc17a8 (solute carrier family 17 member 8): marker, IEP PMID:21215254
- Il6 (interleukin 6): marker, IEP PMID:29304389

Identifier: DOID:5463
Synonyms: cochlear diseases
Parent terms: is a inner ear disease
